lymphocyte migration
Xenopus tropicalis, Gene Ontology annotations

The movement of a lymphocyte within or between different tissues and organs of the body.

Identifier: GO:0072676
Parent terms: is a mononuclear cell migration
Child terms with annotated genes: lymphocyte chemotaxis (1); T cell migration (1)
Aspect: biological process
Evidence codes: IBA biological aspect of ancestor; IEA electronic annotation

Genes annotated directly (1):
- tbx21 (T-box 21): acts upstream of or within, IEA | involved in, IBA

Further genes annotated to more specific terms (2):
- cd99 (CD99 molecule (Xg blood group))
- cxcl16 (C-X-C motif chemokine ligand 16)
